Organism: Mus musculus
Source: CellMarker 2.0
Tissue: Dorsal root ganglion
Condition: normal

Marker genes (1):
- Dcn (decorin): experiment (PMID 33692491)

Cell type: Fibroblast, Dorsal root ganglion
Cell Ontology: CL:0000057
Papers: Single-cell transcriptomic analysis of somatosensory neurons uncovers temporal development of neuropathic pain. Cell research 2021 (PMID 33692491)
